# lens development in camera-type eye (GO:0002088)

Organism: Rattus norvegicus
Source: miEAA, GO Annotations indirect mature

microRNAs (2):
- rno-miR-1-3p
- rno-miR-338-3p
